abnormality of skin adnexa
Homo sapiens, Harmonizome dataset HPO Gene-Disease Associations

An abnormality of the skin adnexa (skin appendages), which are specialized skin structures located within the dermis and focally within the subcutaneous fatty tissue, comprising three histologically distinct structures: (1) the pilosebaceous unit (hair follicle and sebaceous glands); (2) the eccrine sweat glands; and (3) the apocrine glands. (Human Phenotype Ontology, HP_0011138)

Link: http://compbio.charite.de/hpoweb/showterm?id=HP:0011138
Set type: phenotype
Association: gene-phenotype associations by mapping disease genes to disease phenotypes
Measurement: association by data aggregation

Genes (734):
A2ML1, AAGAB, ABCA1, ABCA12, ABCA5, ABCC9, ABHD5, ACTB, ACTG1, ACTG2, ACVR1, ACVRL1, ADA, ADAM17, ADAMTS2, ADAMTSL2, AGPAT2, AHI1, AIP, AIRE, AKT1, ALAD, ALDH18A1, ALDOA, ALG3,
ALMS1, ALOX12B, ALOXE3, ALX1, ALX3, ALX4, ANKRD11, ANOS1, ANTXR1, AP3B1, APCDD1, APOE, APTX, AR, ARHGAP31, ARID1A, ARID1B, ARL13B, ARL6, ARMC5, ARSB, ARX, ASCL1, ASL, ASXL1,
ATL1, ATM, ATP2A2, ATP6V0A2, ATP7A, ATR, ATRIP, AXIN2, B3GALT6, B3GAT3, B3GLCT, B4GALT7, B9D1, BANF1, BAZ1B, BBIP1, BBS1, BBS10, BBS12, BBS2, BBS4, BBS5, BBS7, BBS9, BCL2,
BCL6, BCOR, BCR, BCS1L, BDNF, BIRC3, BLM, BLOC1S3, BMP1, BMP15, BMP4, BMPER, BMPR1B, BPNT2, BRAF, BSCL2, BTD, BTK, C12orf57, CACNA1F, CAMKMT, CANT1, CARD14, CARD9, CASR,
CAV1, CAVIN1, CBL, CBS, CC2D2A, CCBE1, CCDC22, CCDC8, CD151, CDH3, CDIN1, CDKL5, CDON, CDSN, CEP152, CEP290, CEP41, CERS3, CHD7, CHMP1A, CHRNG, CHST3, CHSY1, CHUK, CLCF1,
CLCN7, CLDN1, CLEC7A, CLIP2, CLMP, CLP1, CNBP, COG4, COG6, COL11A1, COL11A2, COL14A1, COL17A1, COL2A1, COL3A1, COL6A1, COL6A2, COL6A3, COL7A1, COLEC11, COX10, COX15, COX7B, CPAP, CPLANE1,
CPT2, CREBBP, CRKL, CRLF1, CSPP1, CTC1, CTDP1, CTNS, CTSC, CTSK, CUL4B, CUL7, CYP4F22, DCAF17, DCLRE1C, DDC, DEAF1, DHCR7, DKC1, DLX3, DLX5, DMPK, DOCK6, DOCK7, DOLK,
DPM1, DSC2, DSC3, DSG1, DSG4, DSP, DST, DTNBP1, DUX4, EBP, ECE1, ECEL1, ECM1, EDA, EDA2R, EDAR, EDARADD, EDN3, EDNRB, EFNB1, EHMT1, ELN, ELOVL4, ELP1, ENG,
EOGT, EP300, EPG5, EPHX1, EPS8L3, ERCC2, ERCC3, ERCC6, ERCC8, ESCO2, EVC, EVC2, EXT1, EZH2, FAM111A, FAM111B, FAM20A, FAM20C, FBN1, FBXL4, FBXO31, FERMT1, FGD1, FGF3, FGF5,
FGF9, FGFR1, FGFR2, FGFR3, FIG4, FLCN, FLII, FLNA, FLNB, FLT4, FMR1, FNBP4, FOS, FOXC2, FOXE1, FOXG1, FOXL2, FOXN1, FOXP1, FOXRED1, FRAS1, FREM1, FREM2, FRG1, FTO,
FUCA1, FZD6, GABRD, GAN, GATA1, GDF3, GDF5, GDF6, GDNF, GHR, GJA1, GJB2, GJB3, GJB4, GJB6, GLA, GLB1, GLI3, GMPPA, GNA11, GNE, GNPTAB, GNS, GPC3, GPC4,
GRIP1, GTF2H5, GTF2I, GTF2IRD1, GUSB, H6PD, HBA1, HBA2, HCCS, HDAC4, HDAC8, HESX1, HEXB, HFE, HGD, HGSNAT, HINT1, HLA-B, HLA-DRA, HLA-DRB1, HLCS, HMBS, HMGA2, HNF1B, HOXA13,
HOXC13, HPD, HPGD, HPS1, HPS4, HPS5, HPS6, HR, HRAS, HSPG2, HTRA1, IDS, IDUA, IFT122, IFT27, IFT43, IGHMBP2, IHH, IKBKG, IL11RA, IL12B, IL17F, IL17RA, IL1RAPL1, IL2RG,
IL36RN, IL7R, INPP5E, INSR, IRF6, IRX5, ITGA3, ITGA6, ITGB4, JAK2, JUP, KANSL1, KAT6B, KCNAB2, KCNJ8, KCNK9, KCTD1, KDM5C, KDM6A, KIF11, KIF1A, KIF1B, KIF22, KIF7, KIFBP,
KIT, KLLN, KMT2A, KMT2D, KRAS, KRT1, KRT10, KRT14, KRT16, KRT17, KRT5, KRT6A, KRT6B, KRT71, KRT74, KRT81, KRT83, KRT85, KRT86, KRT9, LAMA3, LAMB3, LAMC2, LAMTOR2, LBR,
LEMD3, LETM1, LHX1, LIFR, LIG4, LIMK1, LIPH, LIPN, LMNA, LMNB1, LMNB2, LMX1B, LORICRIN, LPAR6, LRP2, LRP4, LRP5, LRPPRC, LYST, LZTFL1, MALT1, MAN1B1, MAN2B1, MAP2K1, MAP2K2,
MAP3K1, MAPK1, MASP1, MBD5, MBTPS2, MC1R, MCCC2, MECP2, MED12, MEF2C, MEGF8, MEOX1, MGAT2, MGP, MID1, MITF, MKKS, MKS1, MLPH, MLX, MMP1, MMP14, MMP2, MOGS, MPL,
MPLKIP, MSX1, MT-CO1, MT-CO2, MT-CO3, MT-ND1, MT-ND4, MT-ND5, MT-ND6, MT-TF, MT-TH, MT-TL1, MT-TQ, MT-TS1, MT-TS2, MT-TW, MTAP, MVK, MYO5A, NAA10, NAGLU, NBAS, NBN, NDN, NDUFA10,
NDUFA12, NDUFA2, NDUFA9, NDUFAF2, NDUFAF6, NDUFS3, NDUFS4, NDUFS7, NDUFS8, NECTIN1, NECTIN4, NELFA, NF1, NFIX, NFKB2, NFKBIA, NGF, NHP2, NIPAL4, NIPBL, NLRP1, NLRP3, NOG, NOP10, NOTCH1,
NOTCH2, NPHP1, NPR2, NRAS, NSD1, NSD2, NSDHL, NSUN2, NTNG1, NTRK1, OBSL1, OCA2, OCRL, OFD1, ORC1, OTX2, PAH, PAPSS2, PAX3, PCNT, PDE4D, PDE6D, PEPD, PEX19, PEX7,
PHF6, PHF8, PHGDH, PHOX2B, PIGA, PIGL, PIGV, PIK3CA, PIK3R1, PITX1, PKP1, PLCD1, PLEC, PLOD3, PNPLA1, POC1A, POLR1C, POLR1D, POMC, POMP, PORCN, PPARG, PPM1B, PPP1R3A, PQBP1,
PRDM16, PREPL, PRKACA, PRKAR1A, PRNP, PROKR2, PRRX1, PSMB8, PTDSS1, PTEN, PTPN11, PTPN22, PUS1, PYCR1, RAB18, RAB27A, RAB3GAP1, RAB3GAP2, RAB7A, RAD21, RAF1, RAG1, RAG2, RAI1, RBBP8,
RBM28, RBPJ, RECQL4, RET, RETREG1, RFC2, RIN2, RIPK4, RIT1, RMRP, RNU4ATAC, ROGDI, ROR2, RPGRIP1L, RPL21, RPS6KA3, RSPO4, RTEL1, SAT1, SATB2, SCARF2, SCN11A, SCN9A, SDCCAG8, SDHA,
SDHB, SDHC, SDHD, SEC23A, SEMA3E, SERPINB7, SETBP1, SETD5, SF3B4, SGSH, SHANK3, SHOC2, SHOX, SKI, SKIC2, SKIC3, SLC12A6, SLC17A5, SLC24A5, SLC35A2, SLC35D1, SLC39A4, SLC3A1, SLC45A2, SLC7A7,
SLC9A6, SLCO2A1, SLCO5A1, SLITRK1, SLURP1, SMAD4, SMARCA2, SMARCA4, SMARCAL1, SMARCB1, SMARCE1, SMC1A, SMC3, SMCHD1, SMOC1, SNAI2, SNRPE, SNRPN, SNX10, SOS1, SOST, SOX10, SOX11, SOX18, SOX2,
SOX3, SPINK5, SPRED1, SPTLC2, SRCAP, SRD5A2, SRD5A3, ST14, STAMBP, STAT1, STAT3, STING1, STK11, STS, SUCLA2, SUCLG1, SULF1, SUMF1, SUOX, SURF1, SZT2, TAT, TBC1D20, TBC1D24, TBL2,
TBX15, TBX2, TBX3, TBX4, TBX6, TCF12, TCIRG1, TCOF1, TCTN1, TCTN2, TCTN3, TECPR2, TERC, TERT, TFAP2A, TFAP2B, TGM1, THOC6, THPO, TINF2, TMCO1, TMEM138, TMEM216, TMEM231, TMEM237,
TMEM67, TNFRSF1A, TNFSF11, TNXB, TP63, TRAF3IP2, TRAF6, TRAPPC9, TREX1, TRIM32, TRPS1, TRPV3, TSC1, TSC2, TTC8, TTI2, TUBGCP6, TWIST1, TWIST2, TYR, TYRP1, UBA1, UBE2A, UBE3A, UBE3B,
UBR1, UMPS, UQCC2, UROC1, UROD, UROS, USB1, VDR, VEGFC, VHL, VPS13B, WASHC5, WDPCP, WDR19, WDR35, WDR81, WNK1, WNT10A, WNT4, WNT5A, WNT7A, WRAP53, WRN, XYLT1, YARS2,
ZBTB20, ZC4H2, ZDHHC15, ZEB2, ZIC2, ZMPSTE24, ZNF423, ZNF469, ZSWIM6
